Organism: Homo sapiens
Source: Rat Genome Database disease ontology annotations
Evidence codes: IAGP association of genotype and phenotype

Genes annotated directly (1):
- TMPRSS3 (transmembrane serine protease 3): IAGP from ClinVar; IAGP from OMIM; IAGP from ClinVar PMID:11137999; 17 more

Disease: autosomal recessive nonsyndromic deafness 8
An autosomal recessive nonsyndromic deafness that has material basis in mutation in the TMPRSS3 gene on chromosome 21q22.
Identifier: DOID:0110527
Synonyms: autosomal recessive deafness 8; AUTOSOMAL RECESSIVE NONSYNDROMIC HEARING LOSS 8; Deafness, Autosomal Recessive 10; Deafness, Autosomal Recessive 8/10; DEAFNESS, CHILDHOOD-ONSET NEUROSENSORY, AUTOSOMAL RECESSIVE 8; DFNB10
Parent terms: is a autosomal recessive nonsyndromic deafness
